Organism: Homo sapiens
Source: DisGeNET, all sources
Class: Neoplastic Process

Score below 0.1, mostly text-mined (11):
- CD274 (CD274 molecule)
- KIT (KIT proto-oncogene, receptor tyrosine kinase)
- KL (klotho)
- ALK (ALK receptor tyrosine kinase)
- KIF5B (kinesin family member 5B)
- LCN1 (lipocalin 1)
- MCAM (melanoma cell adhesion molecule)
- PDGFRA (platelet derived growth factor receptor alpha)
- SST (somatostatin)
- NAPSA (napsin A aspartic peptidase)
- NES (nestin)

Disease: Lung Large Cell Neuroendocrine Carcinoma
UMLS: C1334363
